Organism: Schizosaccharomyces pombe
Source: Gene Ontology annotations
Aspect: molecular function
Evidence codes: IEA electronic annotation; ISS sequence or structural similarity

Genes annotated directly (1):
- rib7: enables, IEA; ISS

GO term: 5-amino-6-(5-phosphoribosylamino)uracil reductase activity
Catalysis of the reaction: 5-amino-6-(5-phosphoribitylamino)uracil + NADP+ = 5-amino-6-(5-phosphoribosylamino)uracil + H+ + NADPH.
Identifier: GO:0008703
Synonyms: 5-amino-6-(5'-phosphoribosylamino)uracil reductase activity
Parent terms: is a oxidoreductase activity, acting on the CH-OH group of donors, NAD or NADP as acceptor
